# IRE1 (endoplasmic reticulum to nucleus signaling 1)

Organism: Homo sapiens
Source: KEA3, The Kinase Library library
Content: substrates predicted from peptide-array kinase motifs

Predicted substrates (850):
KLF2, H1-10, HASPIN, ZC3HAV1, PAM, KIF23, PDCD11, MASTL, CHERP, FXR2, TCEAL1, RALGPS2, CD226, YIF1A, H1-3, TFE3, FMR1, NEDD4, SRSF8, COBLL1, LRP2, DUT, TJP2, ACAP1, SLU7,
SRSF10, SUGT1, PHRF1, PROSER2, RBM15, DDHD1, LRRFIP2, SYBU, AURKB, PELI1, PMVK, PEG3, EMD, RBBP6, RASSF1, EIF4A3, HTATSF1, APOBEC1, CHD1, USP31, TRAPPC14, OGFR, AHR, HNRNPA3, RPL28,
GRIA1, ARHGAP35, SRSF3, NDRG3, PGBD3, DAPK3, UTP20, CACNA1B, LDB1, BCORL1, PTGER4, RBM25, RBM12, MCM4, RASGRP3, WDR13, ARL6IP6, SH3RF1, KRAS, OPRK1, ARHGEF40, PLEK, CDK13, CRTC1, AFF4,
BRCA1, HIRIP3, CDC42BPA, PHKA2, SNRPD3, AKAP5, MADD, ATAD2, BBX, RNH1, NAB2, CDK16, LIMA1, INPP5J, FGD5, CENPA, CYS1, MINK1, EEF2K, BAZ1B, LMNB1, CWC22, NDRG2, SACK1H, PLEKHO1,
SCAF11, RPS3, MYH1, MAF1, ZC3HC1, PPP1R8, CSNK1D, KCNJ12, TRMO, PLEKHN1, SHROOM1, LUZP1, ZFYVE26, RNF123, TNRC6C, CHD6, FAM47A, LIMK2, PIP4K2C, CLASP1, TPPP, APOBEC3B, PPARGC1A, PPP1R12C, SLA,
DNTTIP2, SPEN, FNBP1, SHANK2, BAZ2B, GNA15, GIT2, SLC9A5, VAMP3, GABRB1, YY1, ACIN1, ARHGEF2, IFI16, MBP, SF3B1, ATP5F1A, DAPP1, DERL1, PITPNM2, DNAJB9, MPP2, VEPH1, PEX16, TACC1,
UFD1, PLD1, NUP133, TGFBI, EIF2AK1, LARP1, SQSTM1, APIP, PTPN6, MSH6, SNRK, WNK1, IQGAP1, RBM39, H1-4, SRRM2, CHD1L, MACF1, RPS14, ARHGAP11A, RPS15, EIF2S2, CTNND1, ABHD15, SOX10,
BCL9L, RPP30, ADRA2A, MTCL2, TP53, SRC, PRPF38B, KATNIP, ERBB2, UTP15, LEMD2, FAM171A2, SHROOM3, AUTS2, RPL26L1, EPB41L2, RPS6KB2, CHKB, TMEM134, LLGL1, AMPH, GATA3, ZNF830, POLR1G, TRIP12,
GRIN1, SRSF9, MICALL1, CAMSAP1, GIGYF1, RAP1GAP, UNC13D, PALLD, PIP5K1A, KLF4, EIF3M, PIN1, RRP15, LRRFIP1, TNS3, AMBRA1, PYGO2, VPS13D, IRS4, RPS27, BCL11B, SON, ARHGAP21, ADRA1D, FBXL20,
TACSTD2, CD44, KLF10, HNRNPF, DMAP1, RGS18, BUD23, TEX2, TMEM238, KCMF1, DONSON, SNX29, EML3, AR, HOOK2, CASP7, SFPQ, HRH1, INO80C, ZNF407, CRY2, P3H3, KIF20A, PUM1, BRPF1,
MAP3K3, HNRNPL, SCAF1, SUPT16H, WDR44, MYH9, GPATCH11, THOC5, RGS9, MDC1, GATA4, PRM1, USP32, DSCAM, NFIC, MIS18BP1, AGR2, DGKD, MLLT6, NCAPD3, RIF1, PPHLN1, NFATC2, MSX2, NCF4,
ARF1, FAM110A, ARVCF, CASP6, CUL4B, PI4K2B, PLEKHG4, RPS6, CAVIN3, IFT74, SLC4A1AP, PLEKHG3, HNRNPA0, ADD2, TGS1, BLTP2, PHIP, TNIK, C2CD2, GNAT2, DES, ANLN, LMNA, MCM2, FASN,
RAF1, NUCKS1, H1-1, RPL32, RBM12B, FAM13A, CHRM1, IL2RA, VRK1, HOXA9, CACNG2, BCAR3, SHB, BORA, SASH3, SMCHD1, CFTR, PLEKHA3, PRICKLE3, DYNC1H1, MYOM1, RNMT, ADNP, HECTD1, ATIC,
PTPN12, TICRR, VHL, ADRB1, EP300, NIFK, SLC20A2, GOLGA3, TMEM230, SRSF7, RIC3, TAOK1, DBN1, HVCN1, BNC1, ZNF24, BIN1, U2AF1, GIGYF2, EEPD1, UIMC1, DGAT1, SELL, ARHGEF18, SGTB,
CDCA2, ARHGAP39, PKP1, MTF2, GNAI1, ARHGAP19, NCOA1, ABCB1, ATG9A, LIMCH1, GPR39, ZNF787, CEP170, SORBS3, ZNF444, RALA, FBXW7, WIPF2, KIFC1, H1-6, AGAP3, CCND1, RPL26, FXYD3, BATF,
CHN2, LAD1, GPKOW, BAZ1A, GPRC5A, KNL1, RBL2, PGM1, BICDL1, ECT2, ZZEF1, ARF3, NUMA1, ILF3, IGF2BP2, MARK2, TCF19, DYRK2, HSPB8, GATA2, ATXN2L, TANC2, DPF2, PROSER3, NFXL1,
PRRC2C, MRE11, P2RY2, NR1I2, TBXA2R, ZNRF2, SACK1B, PTOV1, VRK2, SYT6, KDM1A, PKD2, STX7, LBR, HEXIM1, GFAP, DPH2, ZC3H11A, INCENP, TBC1D5, EAPP, SIPA1L1, PRM2, ZFP91, GTF3C5,
MITF, SEPTIN9, JPT1, GGA2, GMNN, MIDEAS, ZCCHC17, VTN, RIMOC1, AKAP7, RSRC2, ORAI1, BARD1, RBM17, SENP1, SYNE4, ATP8B1, PHLPP1, MEPCE, ANKRD17, NFATC1, TBC1D4, PAPSS2, DGKZ, TJP3,
MAST1, SEPTIN1, OSBPL1A, NOTCH4, GNAI3, KIF2C, SLC18B1, CAMSAP2, RBM4, ANKLE2, MYBBP1A, KIAA1671, CDK12, CASR, MTCL1, TACC2, SPAG9, PHF6, CNP, PRKAA1, SUPT6H, SHC1, RPL5, NAA38, EFR3B,
PAG1, GNAT1, TRPM8, PBX2, PEBP1, FMNL2, SH3BP4, PHKA1, FEN1, PSMD3, MYBPC1, SPATA18, KCNQ5, GRIK1, BCCIP, BCL11A, SRSF5, SPN, CUX1, FOXJ2, IDH2, RPP25, ZNF638, TK1, STK11,
ITGB5, TERT, POM121, PIGB, PRRC2A, MAP7, VDR, NADK, SLC12A5, LMO7, LRCH2, NHERF1, DDX54, HERC1, OTUD4, MAPK14, TOPBP1, CHGB, PRKD1, CRYBG3, NDRG1, TGM1, DIAPH1, TFEB, MED12,
TFPT, SRRM1, EIF4B, HNRNPK, CDC42SE1, CDC25C, AHNAK, MLPH, PHF3, MYH7, HPSE, EHBP1, CT83, RASAL2, SRSF4, DSP, CLK1, MORC2, ATRIP, QARS1, DLGAP1, EDC4, CAMK2G, EGFR, NSMCE4A,
PRKD2, DGKG, PALS2, SLK, NRSN2, CRK, EFCAB14, EPB41L4B, TRA2B, POLE, LEO1, TBCB, POGZ, NUMB, TGM2, PHF2, GGA3, KIN, BYSL, SART1, GATA6, CDC42EP4, DOT1L, PSD4, ATF2,
SNRNP27, BAP1, RND3, FOXO1, AK2, PIMREG, CDK17, TOGARAM1, BAIAP2L2, DDX3X, ZC3H18, RPAP2, RCC1, CEP41, RGS10, HNRNPA1, NOP2, CPSF7, MYG1, EPS8, PDGFRA, NCAPH2, REV3L, ARHGAP22, AJUBA,
ORC2, ABHD11, SCNM1, SPECC1L, TUBGCP2, STX4, PREX1, LIME1, BOD1L1, PPM1H, NHSL1, BORCS6, BTK, MAPT, LRP1, FLNC, BIRC6, CDC27, CDCA5, PRKD3, CHEK2, CHCHD3, NPHP4, STRN4, NOC2L,
RPL13A, TSC22D4, CYTH3, NOP58, WDR91, VPS13B, MYO18A, ZC3H13, LSR, GSK3A, CDC25A, MYO3A, ARHGAP30, ATXN7L3, TARDBP, TNRC18, TMEM217, TMEM201, PER1, SAFB, CCDC86, NELFE, KIF1C, PLEKHA5, EFHD2,
IRS1, ADRA1A, STXBP3, CCT2, SRSF1, DACT1, DVL3, CABLES2, SRSF6, NAT10, THRAP3, SLC18A2, PPP1R16B, HNRNPA2B1, GSK3B, CIC, CKAP2, TTN, MOV10, PRP4K, PHF14, AURKA, PA2G4, CYP3A4, H2BC3,
CDKN1A, EML1, CARMIL2, ARGLU1, NOPCHAP1, BLVRA, TCF3, GNAT3, NCF1, NF2, CYP2E1, CD1D, FGD4, EZHIP, PLK1, DRD2, COXFA4, H1-2, USP1, RPS5, TP53RK, RAB11FIP2, TNNT2, H1-5, BTN3A3,
PPIL4, SRF, CEP131, TP53BP1, CYTH2, EIF2AK3, SLC45A4, SF1, CORO1A, IDH1, FLNA, TOR4A, UPP1, APC, NF1, OSBPL11, TMEM38A, MYO1G, PRPF40A, REPS1, RBM34, HECW1, VTI1B, IRAG1, TKFC,
NKX3-1, NLRP3, HIPK2, ARHGEF17, GRAMD1A, WDR11, TTBK1, NOS3, LYSMD4, PRR15L, MFSD2B, CLK4, UCKL1, ERN1, GATA1, MAPRE2, KIAA0408, GSDMD, MYCT1, FHDC1, NFE2L2, CEP170B, INTS9, DAXX, ADD3,
LTB4R, PDLIM5, PKP2, YTHDC1, PTPN22, PTH1R, MYH6, FRK, TWIST1, SLC49A4, GIT1, PLIN5, BEST3, FAM53C, RPS7, NOP56, KCNH2, MOB1B, TRPC5, VIM, SRSF2, FXYD1, PTGDR2, HYCC2, GPATCH8,
SMIM1, CSDE1, RACGAP1, MYL9, TNNI3, CHAMP1, HERC2, LLGL2, DNTTIP1, BRME1, PLEC, ADAM22, ADAR, BID, NUSAP1, ICE1, PTDSS1, HMGB1, RPS27L, PERM1, EIF4H, AATF, H2AX, MCMBP, SCCPDH,
STK39, DDX5, AKAP12, LIMD1, MKI67, SLC4A4, RSRC1, TFAM, RAB11FIP3, CCDC8, HTT, GNAI2, CAMLG, TAF7, ARHGAP15, EIF2S1, NHSL3, FTSJ3, FGF1, EVL, RASA2, TBC1D12, FRMD4B, NKTR, CASKIN2,
DTL, FHOD1, MBD4, CYTH1, USP13, FGF2, EP400, MYH11, ADD1, UBE2O, ARHGAP17, PARP12, TBC1D10B, HNRNPUL1, LYSMD2, SLC14A2, TRA2A, DCLRE1A, TNS2, AXIN1, PPP1R18, PPP2R5D, NHEJ1, KCNK12, GTSE1
